Compound: CEFONICID
Species: Homo sapiens
Database: Probes & Drugs

Targets (9):
- DACA: inhibitor; drug target
- DACB: inhibitor
- DACC: inhibitor; drug target
- FFP: biochemical pActivity 4.1
- FTSI: inhibitor
- MRCA: inhibitor
- MRCB: inhibitor
- MRDA: inhibitor
- SLC6A4 (solute carrier family 6 member 4): biochemical pActivity 4.52
